tac3
Homo sapiens, Harmonizome dataset GeneRIF Biological Term Annotations

tachykinin 3. This gene encodes a member of the tachykinin family of secreted neuropeptides. The encoded protein is primarily expressed in the central and peripheral nervous system and functions as a neurotransmitter. This protein is the ligand for the neurokinin-3 receptor. This protein is also expressed in the outer syncytiotrophoblast of the placenta and may be associated with pregnancy-induced hypertension and pre-eclampsia. Mutations in this gene are associated with normosmic hypogonadotropic hypogonadism. Alternate splicing results in multiple transcript variants. [provided by RefSeq, May 2010] (NCBI Entrez Gene Database, 6866)

Set type: biological term
Association: gene-biological term associations from literature-supported statements describing functions of genes
Measurement: association by literature curation

Genes (4):
REST, TAC1, TAC3, TACR3
